# outer mitochondrial membrane organization (GO:0007008)

Organism: Mus musculus
Source: miEAA, GO Annotations indirect mature

microRNAs (3):
- mmu-miR-23a-3p
- mmu-miR-27a-3p
- mmu-miR-467a-5p
